Organism: Homo sapiens
Source: ChEA3 tissue library, osteoblast
Content: genes co-expressed with the factor in samples of this tissue

Co-expressed genes (300):
AGO3, FBXL20, PIAS2, LRIG2, RC3H1, ZNF426, TOR1AIP2, ZNF844, ZNF652, ADGB, B4GALNT2, RBMS3, CYP46A1, EPC1, BAZ2B, ZBTB20, DDHD1, TBC1D32, TRPS1, SFT2D2, MDM4, ZNF808, ATL3, PHC3, SPATA17,
EFCAB6, MPV17L, ZNF8, NXNL2, MBD5, GDAP2, LIN7C, ANKRD20A19P, PTEN, ARIH1, HIPK3, POU5F2, TIGD1, TTC34, TNRC6B, TCP11L2, ZNF717, ZNF557, SBF2, KANSL1L, RP11-484L7.2, DELEC1, ERBIN, RP11-9J18.1, VNN3P,
USF3, RP11-453N18.1, ICA1L, RP11-157K17.5, FOXP1, RIMKLBP2, TDRD3, CA1, PHF3, TULP4, SLC1A6, RP11-792A8.3, SERPINA10, BRWD1, ZNF490, ZNF268, LHFPL5, CACUL1, ZNF451, ANKRD36B, ERVFRD-1, HAPSTR1, AP3B2, TRAPPC3L, TBL1XR1,
LECT2, RP11-454F8.2, PSMD10P1, MS4A6A, INPP5B, UHRF2P1, ADAM32, ZNF562, GTF2IP7, AC000367.1, RP11-646I6.3, ZNF121, ZNF442, ARHGAP15, ZNF765, NOTCH2NLA, RP11-1264N5.1, DIP2C-AS1, INSR, GCSAML, SCAI, RP11-749H20.3, APLF, SHOC1, FYB2,
AC016549.1, RPS4XP5, KIAA0825, RP11-98J23.1, BICC1, RO60, CLEC4E, HLA-DPB2, DPYSL2, CFAP69, OTUD7B, OFD1P17, LCLAT1, PRDM5, DENND4C, SMG1P1, GPR137C, SMAD2, ARHGAP12, FCRL5, ZNF91, ERVW-1, RTL1, RP11-320P11.1, ZBED6,
SLC24A2, DNAH7, AP000769.1, RP11-384L8.2, PCDHGB8P, RP11-176H8.1, VCPIP1, FBXO25, RP11-317B17.4, B3GAT1, KCTD18, REST, MRPL37P1, FAM204CP, KMT2C, ANKRD36, ZNF568, CCDC171, KCNJ13, SPATA31G1, CSNK1A1, HMGB1P23, HECA, KLHL24, VPS13C,
SHPRH, FMO5, DENND2C, RP11-2J18.1, KLHL11, MAGI2, PHB1P2, RPL36AP48, ANKAR, ZNF708, CTB-159G17.4, ZNF141, PRR13P1, RP11-226E21.4, RP11-5N19.3, IRAK1BP1, ANGEL2, EML6, MARK2P8, MAPK9, ZNF460, RB1CC1, PLCG2, RP1-102G20.4, ANKRD36C,
OR7E13P, ZNF280D, RP3-509L4.3, FBXL4, POU5F1P5, AC005086.3, ANGPTL3, DYRK1A, ZNF292, BLTP1, SMG1P3, ANKRD30BL, OR7E2P, ZNF805, ATM, ADH4, CIAO2AP1, RP11-467I20.4, ZBTB37, ILF2P1, RP11-1023L17.1, INTS6, AC007327.6, ATP5PDP4, ELOBP4,
SLC16A7, CTB-20D2.1, GGNBP1, RIMBP3C, PPEF2, HLA-Z, RP4-777G9.1, RP11-410C4.2, BLID, ZNF780A, H1-4, SLC25A47P1, HSBP1P1, MALT1, RP11-81B10.2, BMS1P7, RAB37, H4C4, CTD-2008O4.1, STON2, GPR22, TAS2R9, SRMP2, DYNAP, ASPA,
RP11-277I20.2, DMXL1, SPATA6L, RPL36AP41, OMG, H4C5, CATSPERT, H2BC3, CHCHD4P5, FBXW7, ZNF429, DYNC2H1, STXBP5, MYO9A, RP11-272L13.4, RAP2A, TEX35, DENND4A, DST, SNRPGP18, TBCAP2, H1-5, DNM1P51, PSAPL1, ETF1P2,
MPPED2, RP11-397P13.6, H4C2, UBR5, CREBRF, RP11-974F13.5, GAN, NFU1P2, RPL18P10, SLC30A7, TRAPPC2P2, FBXO15, BMS1P22, H2AC21, RP11-666A8.11, H4C6, CSPG4P11, AP004289.2, PTPRC, AC004945.1, AC092881.1, RYKP1, RP11-482L11.1, RP1-27C22.1, RP11-71C5.2,
H4C16, BIRC6, KRT8P44, DUTP7, CCDC144CP, SLC22A25, H2AC20, CEP350, SMIM5, SLC60A2, KDM5A, CTD-2375G15.1, SNX2P2, RP11-329J18.4, H4C3, ANKRD44, RP11-170N16.2, IL7, RPS3AP42, RP11-1J11.1, AC019070.1, AP000857.2, RPS16P5, RP11-393I2.2, RP11-3K24.3

Transcription factor: ZNF264 (zinc finger protein 264)
